Double-stranded Telomeric DNA Binding (GO:0003691)
Homo sapiens, Enrichr library GO Molecular Function 2026

Set type: genes annotated to a Gene Ontology molecular function
Resource: http://www.geneontology.org/

Genes (9):
- APEX1 (apurinic/apyrimidinic endodeoxyribonuclease 1)
- HMBOX1 (homeobox containing 1)
- PURA (purine rich element binding protein A)
- RAD50 (RAD50 double strand break repair protein)
- TERF1 (telomeric repeat binding factor 1)
- TERF2 (telomeric repeat binding factor 2)
- XRCC5 (X-ray repair cross complementing 5)
- XRCC6 (X-ray repair cross complementing 6)
- ZBTB48 (zinc finger and BTB domain containing 48)
